# CHP-212

Organism: Homo sapiens
Source: Enrichr library DepMap CRISPR GeneDependency CellLines 2023
Set type: genes whose CRISPR knockout reduces the fitness of a cancer cell line
Resource: https://depmap.org/

Genes (447):
AAAS, ACD, ADAM11, ADAMTSL4, ADH5, ADRM1, AFMID, AKTIP, ALG12, ALG8, ANAPC13, ANKRD40, ANKRD49, ANKRD52, AP3S1, APC, ARHGAP1, ARHGAP11A, ARHGEF5, ARL4D, ATP13A1, ATP5MC1, ATP5MG, ATP5MGL, ATP5PF,
ATRX, ATXN2, BARD1, BAZ1A, BCL2L2, BET1, BMPR1A, BPNT1, BRAP, BRCA2, BRD7, BRPF1, BTAF1, C16orf86, C17orf58, C1D, C2CD4D, C9orf78, CAND1, CCDC43, CCNC, CCP110, CD276, CDC42SE1, CDCA3,
CDIN1, CDS2, CENPO, CEP43, CEP55, CEP85, CEP97, CEPT1, CHD1, CHD8, CHTF8, CIP2A, CIT, CITED2, CITED4, CLDN6, CNOT2, CNOT9, CNPY2, CRACDL, CRYGD, CSDE1, CSH2, CTC1, CTDNEP1,
CUL2, CXXC1, CYB561, CYC1, DAXX, DDN, DICER1, DIDO1, DNAJA1, DNAJB1, DNAJC19, DOT1L, DPM2, DPM3, DPPA5, DPY30, DROSHA, DUXA, DYRK1A, EDC4, EED, EEF1A1, EEFSEC, EHMT2, EIF1AY,
EIF5B, EP300, EPC1, EPOP, ERCC1, EXOC2, EZH2, FAAP100, FAAP20, FAF2, FAM20A, FAM50A, FANCD2, FCGR1A, FDX1, FERMT2, FOSL1, FSCN2, FUBP1, FURIN, FZR1, GGT1, GLRX3, GNAQ, GOLGA6B,
GOLGA6D, GOLGA8M, GPX8, GRAP, GSTM3, GTSE1, H2BC3, HAND2, HAPLN2, HAPSTR1, HDAC2, HEATR3, HECTD1, HID1, HIGD2A, HNRNPA1L2, HNRNPR, HOXC10, HUS1, ICE2, IDH3A, IER3IP1, INTS10, INTS15, INTS4,
IPO4, IPO5, IRS1, ISL1, ITGB1, ITGB5, KATNB1, KDM8, KIAA1143, KIF18B, KIFBP, KLF16, KLHL11, KMT5B, KNTC1, KPNA2, KRAS, KRT33A, KRT8, KRT86, KRTAP10-9, KRTAP19-3, KRTAP21-1, KRTAP4-3, LAGE3,
LAMTOR4, LCE1F, LCE2C, LDB1, LENG1, LGALS3BP, LIMD2, LIN54, LMNA, LSM12, LSM14A, LST1, MAFG, MARCHF5, MBTD1, MCMBP, MDM2, MDM4, MEAF6, MED10, MED13L, MED25, METTL1, METTL15, METTL17,
METTL23, MICOS10, MLX, MRC2, MRE11, MRPL14, MRPL42, MRPL50, MRPL51, MRPL54, MRPL58, MT1F, MT1G, MT2A, MUS81, MYBL2, MYCN, MYSM1, MZT2A, NAF1, NASP, NCKAP1, NDE1, NDUFA6, NDUFA8,
NDUFB1, NDUFB4, NDUFB6, NFE2L1, NFE2L3, NFKBIA, NFYA, NIPBL, NME2, NMNAT1, NONO, NPB, NPM1, NR2C2AP, NRAS, NRBF2, NUDT16L1, NUP35, NUP37, NXT1, OR10A4, OR1D5, OR1E2, OR2M7, OR2S2,
OR4D2, OR4N2, OR8A1, ORC3, OST4, OTUD5, PALB2, PARS2, PCED1B, PCM1, PDCD6IP, PDCL, PEBP1, PEF1, PIGH, PLEKHM1, PNISR, PNKP, POLE4, POLR1G, POLR2M, POM121, POT1, PPM1D, PPM1G,
PPP1R27, PRCC, PRKCE, PRRC2A, PRRC2C, PSMC3IP, PSME3, PSMF1, PSMG1, PSPC1, PSTK, PTK2, PTMS, PTP4A1, RAB1A, RAC3, RAF1, RALBP1, RANBP1, RARS2, RASA4, RBBP7, RBM10, RBM12, RBM33,
RCE1, REST, REV3L, RHOA, RNASEH2A, RNASEH2C, RNASEK, RNF168, RNF31, RNF40, RPL13A, RPL15, RPL21, RPL23A, RPL35A, RPL36A, RPL6, RPL7L1, RPP25L, RPRD1B, RPS10, RPS2, RPS6KA3, RPSA, RRN3,
RSAD1, RTTN, RUSC1, SAP130, SAR1A, SCAND1, SCG5, SCNM1, SCYL1, SEC23IP, SEC62, SEPSECS, SFR1, SHOC2, SINHCAF, SIVA1, SLC25A10, SLC25A38, SLC25A5, SLC30A9, SLC31A1, SLC38A7, SLC4A5, SMARCA4, SMG1,
SNRPA, SNRPD3, SOCS5, SPCS1, SPECC1L, SPEN, SPHK1, SPRR1B, SREK1, SRRM2, SSBP3, SSTR2, STAMBP, STN1, SUGP2, SUMO2, SURF4, SUZ12, SVBP, SYNCRIP, SYNGR2, TACC3, TADA2B, TAF11, TAF13,
TAF5L, TAF6L, TBKBP1, TBL1XR1, TBX2, TBX3, TCERG1, TDP2, TEN1, TERF2IP, THAP5, THOC6, TMEM167A, TMEM230, TMSB10, TMSB4X, TOR2A, TOX4, TRAF2, TRAF7, TRAPPC2L, TRIM28, TRIP13, TRIT1, TRMT6,
TRMT61A, TSEN34, TSFM, TUBD1, TUBE1, TUBG2, TXNRD1, TYRO3, UBA5, UBA6, UBB, UBE2H, UBE2J2, UBE2O, UBE2Q1, UBE3D, UBR5, UCHL5, UQCR11, USE1, USP1, USP18, USP32, VCL, VEZF1,
VPS16, VPS29, VPS52, VPS53, VPS54, VTI1B, WDR26, WDR36, WDR48, WDR70, WSB2, XRCC1, XRCC2, XRCC4, YEATS2, YWHAZ, ZACN, ZBTB18, ZNF593, ZNF622, ZNHIT1, ZZZ3
